oxidoreductase activity, acting on peroxide as acceptor (GO:0016684)
Homo sapiens, miEAA, GO Annotations indirect mature

microRNAs (310):
hsa-miR-3159 hsa-miR-4697-3p hsa-miR-6794-5p hsa-miR-106a-3p hsa-miR-23a-3p hsa-miR-4514 hsa-miR-4669 hsa-miR-1-3p hsa-miR-130a-5p hsa-miR-758-5p hsa-miR-6806-5p hsa-miR-940 hsa-miR-6768-5p hsa-miR-6804-5p hsa-miR-3173-3p hsa-miR-519a-3p hsa-miR-3668 hsa-miR-1299 hsa-miR-1245b-3p hsa-miR-17-3p hsa-miR-548az-5p hsa-miR-4436b-5p hsa-miR-548au-3p hsa-miR-367-3p hsa-miR-4503
hsa-miR-3927-5p hsa-miR-4657 hsa-miR-4731-3p hsa-miR-3670 hsa-miR-23b-3p hsa-miR-491-5p hsa-miR-888-3p hsa-miR-297 hsa-miR-766-5p hsa-miR-129-5p hsa-miR-6847-5p hsa-miR-3152-3p hsa-miR-2467-3p hsa-miR-106a-5p hsa-miR-145-5p hsa-miR-200b-3p hsa-miR-3191-3p hsa-miR-6128 hsa-miR-4801 hsa-miR-25-3p hsa-miR-374c-5p hsa-miR-4281 hsa-miR-192-5p hsa-miR-3613-3p hsa-miR-4766-3p
hsa-miR-660-3p hsa-miR-650 hsa-miR-181b-5p hsa-miR-3657 hsa-miR-4317 hsa-miR-219b-3p hsa-let-7b-5p hsa-miR-1271-5p hsa-miR-203b-3p hsa-miR-4761-3p hsa-miR-651-3p hsa-miR-193b-3p hsa-miR-557 hsa-miR-502-3p hsa-miR-5197-5p hsa-miR-92a-3p hsa-miR-93-5p hsa-miR-19b-3p hsa-miR-6797-5p hsa-miR-205-3p hsa-miR-6749-3p hsa-miR-644a hsa-miR-548e-5p hsa-miR-655-3p hsa-miR-374a-5p
hsa-miR-3912-3p hsa-miR-8084 hsa-miR-449b-5p hsa-miR-20a-5p hsa-miR-6736-5p hsa-miR-4476 hsa-miR-4296 hsa-miR-6783-5p hsa-miR-4739 hsa-miR-6809-5p hsa-miR-3929 hsa-miR-143-5p hsa-miR-135b-3p hsa-miR-4491 hsa-miR-6891-5p hsa-miR-484 hsa-miR-3153 hsa-miR-590-3p hsa-miR-149-3p hsa-miR-20b-5p hsa-miR-92b-3p hsa-miR-4257 hsa-miR-152-3p hsa-miR-133b hsa-miR-1909-3p
hsa-miR-519d-3p hsa-miR-4266 hsa-miR-3143 hsa-miR-548t-5p hsa-miR-3688-5p hsa-miR-133a-3p hsa-miR-6510-5p hsa-miR-342-3p hsa-miR-19a-3p hsa-miR-6810-5p hsa-miR-324-5p hsa-miR-4672 hsa-miR-1910-3p hsa-miR-5196-5p hsa-miR-507 hsa-miR-6883-5p hsa-miR-3680-3p hsa-miR-6893-5p hsa-miR-4287 hsa-miR-576-3p hsa-miR-4796-3p hsa-miR-6515-5p hsa-miR-6511a-5p hsa-miR-6124 hsa-miR-31-5p
hsa-miR-4695-5p hsa-miR-4533 hsa-miR-4322 hsa-miR-4670-3p hsa-miR-377-3p hsa-miR-521 hsa-miR-8068 hsa-miR-6516-3p hsa-miR-429 hsa-miR-106b-5p hsa-miR-6869-5p hsa-miR-384 hsa-miR-6780b-5p hsa-miR-4279 hsa-miR-4728-5p hsa-miR-4790-3p hsa-miR-3609 hsa-miR-1207-5p hsa-miR-7973 hsa-miR-1185-1-3p hsa-miR-5191 hsa-miR-5193 hsa-miR-4474-3p hsa-miR-1825 hsa-miR-219a-1-3p
hsa-miR-375-3p hsa-miR-1249-5p hsa-miR-5190 hsa-miR-501-3p hsa-miR-539-5p hsa-miR-4780 hsa-miR-199a-5p hsa-miR-4725-3p hsa-miR-3942-3p hsa-miR-3915 hsa-miR-6830-5p hsa-miR-4748 hsa-miR-5100 hsa-miR-4652-5p hsa-miR-425-3p hsa-miR-511-5p hsa-miR-4268 hsa-miR-337-3p hsa-miR-5589-3p hsa-miR-891a-3p hsa-miR-569 hsa-miR-873-3p hsa-miR-9-5p hsa-miR-1262 hsa-miR-1257
hsa-miR-875-3p hsa-miR-622 hsa-miR-199b-5p hsa-miR-1827 hsa-miR-4725-5p hsa-miR-3654 hsa-miR-30b-5p hsa-miR-374b-5p hsa-miR-148b-3p hsa-miR-4464 hsa-miR-431-5p hsa-miR-4330 hsa-miR-1301-3p hsa-miR-561-3p hsa-miR-21-5p hsa-miR-218-2-3p hsa-miR-548ah-5p hsa-miR-519b-3p hsa-miR-4519 hsa-miR-4703-5p hsa-miR-4716-3p hsa-let-7a-5p hsa-miR-499b-5p hsa-miR-5697 hsa-miR-203a-3p
hsa-miR-6801-5p hsa-miR-26b-5p hsa-miR-188-3p hsa-let-7f-2-3p hsa-miR-581 hsa-miR-567 hsa-miR-34c-5p hsa-miR-17-5p hsa-miR-5093 hsa-miR-6733-5p hsa-miR-1184 hsa-miR-3144-5p hsa-miR-4701-3p hsa-miR-335-5p hsa-miR-3616-3p hsa-miR-4265 hsa-miR-3158-5p hsa-miR-623 hsa-miR-4478 hsa-miR-589-3p hsa-miR-606 hsa-miR-4692 hsa-miR-33a-3p hsa-miR-200c-3p hsa-miR-125b-2-3p
hsa-miR-3928-3p hsa-miR-148a-3p hsa-miR-561-5p hsa-miR-4763-3p hsa-miR-6771-5p hsa-miR-3612 hsa-miR-219a-2-3p hsa-miR-6739-5p hsa-miR-6815-3p hsa-miR-4276 hsa-miR-584-5p hsa-miR-3924 hsa-miR-24-3p hsa-miR-98-5p hsa-miR-519c-3p hsa-miR-4526 hsa-miR-34a-5p hsa-miR-5680 hsa-miR-6780b-3p hsa-miR-4685-3p hsa-miR-665 hsa-miR-6509-3p hsa-miR-96-5p hsa-miR-7847-3p hsa-miR-155-5p
hsa-miR-409-3p hsa-miR-4438 hsa-miR-4756-5p hsa-miR-2053 hsa-miR-3942-5p hsa-miR-3202 hsa-miR-32-5p hsa-miR-1321 hsa-miR-6721-5p hsa-miR-182-5p hsa-miR-154-5p hsa-miR-4773 hsa-miR-4712-3p hsa-miR-30a-5p hsa-miR-7852-3p hsa-miR-526b-3p hsa-miR-6785-5p hsa-miR-5587-5p hsa-miR-4455 hsa-miR-6876-5p hsa-miR-496 hsa-miR-4660 hsa-miR-3912-5p hsa-miR-222-3p hsa-miR-3685
hsa-miR-513b-3p hsa-miR-1243 hsa-miR-4732-3p hsa-miR-3660 hsa-miR-532-3p hsa-miR-6856-3p hsa-miR-450b-5p hsa-miR-4747-5p hsa-miR-4271 hsa-miR-323a-3p hsa-miR-6722-3p hsa-miR-29a-3p hsa-miR-6808-5p hsa-miR-1205 hsa-miR-6798-5p hsa-miR-449a hsa-miR-223-3p hsa-miR-3908 hsa-miR-1279 hsa-miR-363-3p hsa-miR-3680-5p hsa-miR-6504-3p hsa-miR-3674 hsa-miR-5047 hsa-miR-4499
hsa-miR-5195-3p hsa-miR-202-5p hsa-miR-3148 hsa-miR-1185-2-3p hsa-miR-592 hsa-miR-23c hsa-miR-4779 hsa-miR-6792-5p hsa-miR-625-5p hsa-miR-1296-3p
